Chlorophthalmus agassizi: curated Gene Ontology annotations
Source: UniProt-GOA
Evidence codes: ISS sequence or structural similarity

mitochondrial inner membrane (cellular component, GO:0005743)
- mt-cyb (Cytochrome b): located in, ISS
